Organism: Homo sapiens
Source: Gene Ontology annotations
Aspect: molecular function
Evidence codes: EXP inferred from experiment; IDA direct assay; IEA electronic annotation; TAS traceable author statement

Genes annotated directly (8):
- INPP5A (inositol polyphosphate-5-phosphatase A): enables, EXP PMID:8626616; EXP PMID:8769125; IDA PMID:8999861; IEA
- INPP5B (inositol polyphosphate-5-phosphatase B): enables, TAS; IEA
- INPP5D (inositol polyphosphate-5-phosphatase D): enables, EXP PMID:8769125; EXP PMID:9108392; IEA
- INPP5J (inositol polyphosphate-5-phosphatase J): enables, IEA
- INPP5K (inositol polyphosphate-5-phosphatase K): enables, EXP PMID:10753883; IEA
- OCRL (OCRL inositol polyphosphate-5-phosphatase): enables, EXP PMID:15474001; EXP PMID:7761412; IEA
- SYNJ1 (synaptojanin 1): enables, IEA
- SYNJ2 (synaptojanin 2): enables, IEA

GO term: inositol-1,3,4,5-tetrakisphosphate 5-phosphatase activity
Catalysis of the reaction: 1D-myo-inositol 1,3,4,5-tetrakisphosphate + H2O = 1D-myo-inositol 1,3,4-trisphosphate + phosphate.
Identifier: GO:0052659
Synonyms: D-myo-inositol (1,3,4,5)-polyphosphate 5-phosphatase activity; Ins(1,3,4,5)P(4) 5-phosphatase activity; Ins(1,3,4,5)P4 5-phosphatase activity
Parent terms: is a inositol-polyphosphate 5-phosphatase activity; is a inositol tetrakisphosphate phosphatase activity
